Organism: Homo sapiens
Source: miEAA, GO Annotations indirect mature

microRNAs (15):
hsa-miR-92a-3p hsa-miR-599 hsa-miR-3606-5p hsa-miR-484 hsa-miR-1909-5p hsa-miR-3174 hsa-miR-93-3p hsa-miR-153-5p hsa-miR-5694 hsa-miR-323a-3p hsa-miR-186-5p hsa-miR-190a-3p hsa-miR-1250-3p hsa-miR-3161 hsa-miR-921

microRNA set: prostaglandin-E2 9-reductase activity (GO:0050221)
